H3K9ac_Adult Kidney
Homo sapiens, Harmonizome dataset Roadmap Epigenomics Histone Modification Site Profiles

Set type: histone modification site profile
Association: gene-histone modification site profile associations by modification of histone near gene in cell or tissue
Measurement: histone DNA-binding by ChIP-seq

Genes (2388):
NEMP1, ZNF572, E2F3, PILRB, RABIF, COPS6, CCDC138, RGS5, LRRC58, CEP135, PLAC9, RPL23A, NCAPD2, FOXP1, PGAP6, GATA3, KRCC1, DDC, MAPKAPK5-AS1, SAMD9, RASA1, CCDC170, CEP350, RGS19, WNK3,
ALDH9A1, MAP3K4, EIF2S3, NAALADL2, MFSD6, COQ3, KIF18B, INPP4B, MRPL38, ZNF878, CEP44, SPICE1, INTS8, NRDC, ZFPL1, DMC1, PC, WWC3, C17orf58, CEP126, FITM1, PMEL, CKAP2L, LRFN3, RSF1,
HNRNPDL, PLIN3, GRHL3, CDKN2B-AS1, GFPT1, SAFB, ACADM, TMX2, LOC440434, FAM216A, MRPL12, REPIN1, LHFPL2, BEX2, TPX2, ICAM2, SCMH1, CPE, APLF, ZNF765, LINC00652, SLC25A42, PCLO, DLX3, SLC71A1,
GLUL, AP3S2, EXD3, MTA3, TBK1, RFX3, CEP152, PTK2B, WFIKKN2, EPM2A, TFAP4, SLC26A2, SNORD30, BBS12, FBXO4, TEX22, GCH1, CACNB4, ZNF432, MSH2, PERP, ATXN1L, LOC339807, SARM1, SERPING1,
NPHP4, OR51E1, ALG2, PSMA4, TAX1BP3, RUNDC1, SIRT5, MSANTD4, MYLK-AS1, SAMD1, MCOLN3, ABT1, MIS18A, SMIM8, VPS26A, ZBTB8B, PDCD6, RCBTB1, SPSB1, BBOX1, SNORA70, LYPD6, SRFBP1, TRIR, CRELD2,
AIDA, COL6A4P1, ZER1, RBBP7, PCMTD1, ZC3H13, FSBP, PPP3CA-DT, MSH3, EEIG2, ABCC10, FKBP5, WDR17, SLFN5, SNORD29, ACOT7, GFPT2, NIPAL2, RSPH4A, PITPNB, STAU2, CPT1C, LRGUK, ANKRD39, MIR3665,
CHRD, ZNF785, MRPS25, CDKN2B, H2BC10, RAB6B, MICU2, ARL8A, MTCP1, EFCAB7, TUBGCP3, UQCC1, ACSL4, TBC1D25, KIF11, TMEM230, SLC25A51, RSL1D1, ZBTB34, PIGG, KGD4, LIN9, YBX2, SUMO3, USP38,
LOC100270804, MASP1, FBXO27, PRKY, SELENOS, DHFR, RCSD1, ZNF702P, RNF214, TAF9B, OCIAD1, PXMP4, MVD, FIZ1, ANKFY1, MRPS35, SMOX, SULT1C2, PMS1, ARL6, ZNF565, C1R, PIM2, CHN1, IFIH1,
FOLH1, DENND4A, USP18, MIR4434, BRF1, WASF2, KCTD12, TPGS2, CRELD1, GPX8, LGALS1, SMIM29, SMPD2, DEPDC1, ACY3, XKR8, CHERP, FRAS1, DENND6B, C2CD3, WDR55, ANAPC1, ZNF382, NUB1, SUZ12P1,
STRIP2, PSRC1, ARHGAP18, SLC26A1, CFAP61, TOMM7, WARS2, GLIPR1L1, HECTD4, CAPN7, TRIP10, ZNF584, ZNF286A, THSD7A, ZFX, WIPF2, MBIP, MIR4536-1, ABCC3, ANTXR2, HSPA13, PTP4A2, NOP2, PRSS22, TSACC,
RAET1K, YARS2, CYBA, RANBP9, TANK, C2orf42, CCNF, SUB1, NOL9, DSC2, OPA1, SSH2, FAM50A, NCR3LG1, CYP2J2, DDX56, MFSD8, MAP3K11, EMC3, CCDC15, CDC5L, MPI, MIR19B1, WDR12, RNASE1,
SECTM1, SLC60A2, SLC6A20, FGFRL1, GPSM1, HSD17B7P2, ART5, KIF27, CCDC150, TNFRSF14, POLR1F, ITPKC, CFAP206, MIR4257, CCDC146, NDUFAF1, ZNF786, EXO5, PLPBP, SMAD9, RBL1, LOC652276, IBA57, KIF14, FBXL6,
CCT7, IMPACT, PTRHD1, ZNF528, PDLIM7, ACOT9, RFXANK, RPP40, SEMA7A, FLJ30679, GABRA2, PPP3CA, PMAIP1, ZNF3, ZNF436, GBP2, EMID1, ZDHHC15, PLEKHO2, ARRDC1-AS1, SYNC, SLC2A4, POLR1E, MIR19A, BTBD10,
POLR2A, ZMYM5, ARHGAP4, TRAPPC13, CCDC22, ZW10, TOP1MT, FRMPD1, PRKRIP1, CIMIP2B, PTH1R, KIAA1143, SLC9A7, AADAT, PSMC4, ZNF561, VPS28, FN3K, FER1L5, HSD17B10, ZNF738, H3C11, MGMT, AZIN1, MCM10,
H4C3, TSR2, LOC100294362, THADA, ALG8, RPTOR, PURG, NDUFA12, LPAR1, NSDHL, LOC100270746, PLK4, FAM168A, METTL2B, SMG1, INTS15, STYX, CENPW, CCDC14, UQCR11, PTOV1, LOC554206, CFAP52, CIBAR1-DT, CCDC169-SOHLH2,
LINC00313, LANCL1, CAGE1, WNT5A, DLAT, ODF2, MRPS16, TEPSIN, GINS3, POLR2I, IL40, MYDGF, CSTF2, DGKA, MIR92A1, CETN2, GNL2, RBMX2, RPL28, L3MBTL2, TRMT2A, CCNB2, RPGR, LOC100272217, MRPL39,
MIR193B, PPP2R3B, ODF2L, APOO, APBA1, TMEM92, PPM1J, CCDC43, ZNF438, MAPKAPK5, RBAK-RBAKDN, ROCK2, LUM, EGR1, RRP9, PACS2, MRPL21, BAZ2B, RNF166, ANXA7, COX7A2L, SLC25A18, NPY1R, PVT1, ADAMTS3,
MRPL9, GOLGA3, KANSL1L, IFIT2, ZNF879, ABI2, OFD1, SPG7, CETN4P, CTH, WDR5, NUDT7, RAD51C, KRABD5, AHCTF1, SPIN1, SMARCAL1, EAF2, LOC100130950, NUCB2, CYP39A1, NLRX1, RHPN1, FGF2, TUG1,
TMEM54, DDX11, TIMM29, TPK1, ZFP36, EID2, LCMT1, KCNAB2, SIKE1, DHCR24, ST7-AS1, TFG, ADGRV1, VCF2, PAXX, SMC1A, SGO2, SPACA9, PCDHB5, SGTA, DNAJC24, PKNOX1, SF3A2, ENAH, SNORD61,
BMP1, PIP4P2, MED31, LOC100507250, RPL15, SEPTIN7P2, DOC2GP, FADS3, GABRB2, EDEM3, MAP4K3, DBF4B, CCDC124, COL25A1, PRR29, HAUS1, KCNC3, USP27X, SMIM13, NSFL1C, TTC8, CCT6A2P, RAET1E, SPTAN1, ENDOV,
SPRYD7, TSLIG2, NBR2, CHMP3, ZNF333, ARHGEF10, KCNS3, ZNF473CR, RARG, SLAIN1, TM9SF3, LOC100288974, RHBG, EXOSC4, RSU1, ZFP62, SLC17A5, MED20, SAAL1, METTL8, WSCD1, HINT2, HACD1, PLIN2, RCOR1,
PEF1, PGAP1, BPNT1, DTNBP1, GRK4, MCPH1, PAFAH1B3, RAD54B, ZFAND2A, NUP35, SMC2, MCMDC2, SLC35F2, KCNK3, LHFPL1, ODC1, RCOR3, RANBP3L, SMYD5, HDAC8, FBXO22, NHERF4, ZNF444, ELOB, ERC1,
THG1L, SNORD46, NUP107, SMG9, ATG13, NSMCE4A, NBAS, TTC19, DDX21, HBP1, GXYLT1, TRIM44, SLC25A34, WDR54, TNC, EIF2AK2, TMEM231, FTSJ1, STX17, LINC02908, FNTB, IRAG1, SENP7, PLA2G12B, KCTD16,
SNORA44, STPG2, LOC339803, CTNNBIP1, ZNF440, APOBEC3F, ABRAXAS1, LIAS, CLOCK, LAMC2, EMC1, KSR2, UBAC1, ZBTB37, EEA1, DEF8, ITGB4, TUBB6, RMND1, RGS9BP, RARS1, USE1, MIR3913-1, FAM86DP, AFAP1L1,
AK7, ZNF70, ZNF844, NME2, C7, SNORA6, RPS4Y1, SBDS, ARL9, CFAP263, VAMP3, ATF6, IFI6, SMIM20, IFT20, ZNF630, CEP162, BCL2L12, GIMAP4, CRY1, BIN3, ZNF671, MTRFR, EMC4, PWWP2B,
ATP6AP2, ZNF20, CSTPP1, CAMKMT, SNORD100, HSPA4L, HSDL1, PNKP, HSPB7, LRRC34, MLF1, RMND5B, MAGOHB, FABP1, NOP14, IDS, SLC35G2, RNF4, MAP10, RALGAPA1, TEC, EP400P1, C6orf52, CHD8, BMP2,
MRPS7, FBXL13, SAMD12, ZNF132, C4orf33, HMCN1, ZC4H2, KBTBD11, HYDIN, MEMO1, ZNF222, CIRSR, RIBC1, LOC644656, PLEKHM1P1, FBXL20, RND1, PSMD10, HSPBP1, CBFA2T2, FAM135A, TTLL6, LINC00339, UBE2L6, BTN2A1,
PRELID3A, DOCK8-AS1, GARS1, COPE, SEC61A2, CYP2R1, ZNF696, MARCHF2, KCNK13, PTRH1, PRDX4, FLCN, PTPDC1, TBCA, PAN2, PMS2P1, KDM5B, TSR3, ESS2, AKAP5, ATAD2, MARCKSL1, HSCB, HAUS4, DERL2,
PRELID2, MIOS, CHURC1-FNTB, FUBP3, EIF2AK4, ARHGAP33, RCC1, DCDC1, SLC8A1, CIMAP1C, C18orf54, GET4, UBE2T, NDUFAB1, HDAC1, CLSTN3, H2BC12, RNGTT, ZNF235, FAM86C1P, GRK6, HAX1, ZNF35, CBR1, FGD3,
LOC645513, TP53, STK33, SMAD3, TTC27, TNFAIP1, CCDC62, NSUN3, NLE1, MRPS22, FLJ33534, ABLIM2, PCP4, DENND10P1, CYP8B1, FKTN, RHBDD2, IRS2, MRPL37, LINC00235, MTFMT, PDCD11, TRNT1, TOX, PRMT3,
GRWD1, TRAP1, EXOC4, TUBD1, RBM12B-AS1, IL6, ZNF433, HERC1, RYK, NCAPH2, GALE, TASP1, TBKBP1, IPPK, CDV3, C16orf46, IL3RA, OSGEPL1, EPHA7, ZNF701, TMEM200B, POLL, VCL, SRD5A1, TRAF3,
ANKRD45, PSMC3, C9orf40, LTBP1, PYGO1, GPSM2, CASP12, DDX19B, KATNBL1, RMND5A, GALNT7, LRPPRC, ZNF143, GIT1, BUB1, ZNF793, MTFR1, ACADL, RAB23, INPPL1, UBAC2-AS1, ENTPD3-AS1, NCK1, MALSU1, RBM42,
ATP11AUN, EEF2, UQCRB, SLC2A8, FOXF1, CTC1, FAM241A, PIN1, PIGW, FRG1, MIR4757, NDUFAF8, ZFP2, PHF6, CCDC159, TMC4, DYNLT3, SEC24C, NRSN2, LOC399715, NDC1, MRAP2, TAF5, TMSB10, ANKRD36B,
ZNF829, PNPLA7, GOLGA8B, PTPN2, FSD1L, SAR1B, FLJ36777, SANBR, PRELP, ESR1, SDHAF4, ZBTB7C, ANKRD36, IL22RA1, DYNLRB2, ZNF830, EGFL7, RALGAPB, SMO, SRP9, CEP89, TTC39B, RAB11FIP1, PHKA1, FAM185A,
SLC25A6, PCLAF, SPAST, ZNF580, MYCBP, RSPH1, ECHDC2, TMEM255B, CBX5, SLC39A14, PTK2, TAF1C, TOX4, RNASEH1, RCN1, RPL9, ANK3, ABHD5, LRRCC1, AP1S3, ABCB10, CRYZ, TMEM186, INTS11, ST20-MTHFS,
HERC6, CYB561, DSEL, CNOT4, CIMIP5, UBE4B, GOLGA1, SDHAF1, TWF1, LYAR, SNORA33, RAB4B, CORO1C, CFDP1, SHARPIN, NDUFAF7, DNAAF1, SMPD1, NDUFB7, SPATA2L, PDLIM3, RBIS, ZNF568, ZNF354C, TTC3,
RIN1, RRP15, TNFSF18, CCDC69, POM121, MAP2K7, APPL1, H3-3A, CC2D1A, OSTC, MIR3913-2, CSNK1G1, NOC2L, NDUFB11, AZGP1, SENP5, OLFML3, ANKRD13C, CLDN1, CHMP1B, SNORA17B, DNAJC21, PARP4, CLBA1, PPP1R7,
ZNF71, DEMA1, MAP3K13, TTC4, ERCC2, CLEC1A, TIGD3, TBL3, GEMIN6, MOSMO, C1GALT1C1, RFNG, L2HGDH, BTC, LOC644554, SCLT1, CFAP20DC, EVPL, TXN2, TRAIP, TNFSF9, BIRC2, PUS10, ZNF833P, DNAAF5,
SLAIN2, ZNF28, NSMF, MOB3A, QSER1, CXorf58, SNX14, PARP2, SLFN12, CCT6B, KLHDC4, PLIN5, SEMA3A, RHOT2, IP6K1, PHETA1, QTRT2, CSAD, CCDC169, PRPF40B, GNAT2, UTP14A, RAB2B, TARBP2, GIMAP8,
ATP9A, SWAP70, NIPAL1, IGFBP5, ZNF273, ATP11B, ZNF502, TGS1, PKMYT1, SKIC3, DDX46, MPZ, ZNF721, ZBTB49, CREBL2, LY6S-AS1, H2BC4, ASCC1, BRCA1, XPNPEP1, LRP4, RNF113A, TFPT, RRN3, ZNF559-ZNF177,
TOPORS, CYB5R5, LINC00092, APOOL, NCDN, ARPC3, FBXO48, RNF217-AS1, FAM89B, TBC1D31, SP3, ENDOG, PUS7, RPL36, LOC100505715, HAUS5, ZNF815P, SLC38A9, ZRSR2, GCKR, HYKK, ESRP1, UBXN7, COPZ1, COG7,
ARPIN, CACNA2D1, PLCD4, FAM86C2P, MRPL18, LOC284865, RRAS, CHSY3, EXOC7, SIRPA, LINC00324, RALGPS2, PLEKHG7, DPCD, POP4, GNPTG, DHFR2, MTMR2, ZNF510, COPG1, CDC23, TRIM71, SCRN3, GTF2F1, DDX49,
LRRC47, RELT, ALG5, VMA21, KDM5D, TBC1D8B, STRADB, TSPAN13, MCMBP, UBE2G2, RPS6KB1, BRAF, NSMCE1, GRTP1, CSNK1G2, NR1D1, CTDP1, TOMM70, NRDE2, LOC648987, GALNS, PPFIA2, CA11, SBDSP1, EML5,
ARHGEF11, CA14, CSRP2, SLC33A2, MTMR8, EPDR1, PAXIP1, CYB5D1, EPB41L3, NMI, GSK3B, ZNF7, RAVER1, MRPS24, ZC2HC1A, ATP5ME, CENPE, LOC100132891, WDR45, RNH1, ZNF398, MIR20A, TTC28-AS1, DHX33, ETAA1,
RPS7, ZNF670-ZNF695, NDUFA1, COMMD2, FRMD3, ZNF846, HCFC1, UBXN2A, FAM3C, PIGB, SLX4, COPS3, LDLRAD3, SPATA2, NEK5, MTX3, USP40, MIR4756, PGM2, POGLUT3, ALDH5A1, RIOK1, CYC1, KRT18, UBE3A,
PRDM8, TRAF2, CHD3, POLR2F, FAM221A, VPS4B, TOR2A, CEP250, NXPE3, TAF9, ATP6V0A4, ZDHHC4, RAB5A, SKA3, RPPH1, DCAF15, HDDC3, POMZP3, METTL25B, RBM7, DYNC1LI1, CHFR, RFWD3, UCKL1-AS1, ZBTB44,
PPME1, PBK, UFL1, GIMAP2, MSTO1, PRPF31, KIAA0930, RGL2, CHD1L, GIMAP1, MIR4633, PACS1, CYS1, PREPL, FRG1BP, TMEM41B, IFT140, CYB5B, SNRPC, CARMIL3, VAMP1, MRTO4, ALG6, GATB, PARP3,
SLC34A2, TIFA, FAHD2A, MIA2, LRWD1, UBAP2, C12orf43, CERK, PCSK4, MIB2, NFKBID, GRN, GPR75-ASB3, DDX6, ZNF579, FAM168B, DKFZP434A062, FREM2, SPRY2, ENGASE, RBM27, TMEM165, RBM8A, TSLIG3C, RBM15B,
CHRNA5, HNRNPA1L2, FAM3A, HRAS, SRRM1, CFAP91, CKAP5, KLHDC7A, ZNF274, CYP7B1, DRC2, PPIA, SYNE1, SAMD5, ZNF527, AK8, PAK1IP1, COMMD1, POC1A, CYYR1, CADPS2, HSPB6, ELP4, HEXIM2, PDCD2,
RHOB, ATXN7L2, BIRC3, MPHOSPH6, NFATC2IP, LINC00574, FBXW7, NHLRC1, CAND2, FBXW4P1, RAMAC, CAMK1D, STOX1, LOC150776, PAIP2, SYNGAP1, NME1-NME2, ITPRIPL1, LOC391322, ADAM19, COPB1, PPHLN1, ZNF75A, GHR, REEP4,
RASSF8, DTD1, ZNF280D, LYSMD3, ACTR10, TMOD2, LMF2, ACCS, RPL24, MCUR1, ELN, STRADA, CDCA5, RASEF, DCPH1, HDAC2, IER3, HTR1B, DNAL1, SUGT1P1, DHDH, UXT, CASS4, HSBP1L1, NUP160,
MIR4754, COPS5, SLC30A9, SMARCA1, KRT10-AS1, LOC100289561, HIKESHI, RABL3, PCGF6, CCNE2, IFNAR1, SLC25A27, IMPA1, LOC100130093, ZNF414, CHN2, CCNQ, MTMR1, PKN3, MELK, RORA, DENND10, TMEM26, CEP295, GMPS,
MAPKAP1, SHISA5, GIMAP1-GIMAP5, ZNF554, CDK19, LINC01816, RNF13, OARD1, ULK4, TAF13, FNDC3A, PWWP2A, CCDC87, EBF4, ANKRD31, CCDC184, SLC25A19, DUS2, MRPL50, PKD2L2, ARMC1, PRRG1, BUD23, LARP6, TYMS,
ANKEF1, SPNS1, MTIF2, ZNF485, PHLDB2, ARL6IP4, APBB1, CASK, PARVA, ZNF331, PQBP1, RAF1, CASP4, SNCAIP, PEX13, DSCC1, NDUFS3, DYNLT2, ASH1L, ZCRB1, MRPL20, PDGFB, THAP7-AS1, CDK20, HACD2,
SERINC5, TRIM14, BROX, VPS18, ZNF557, LIPT2, OSBPL8, ZNF283, ZNF487, C4orf46, ERAL1, PLS1, TMEM14B, P3H4, FOXK2, MAF1, MYO15B, SNAPC2, FAXC, ZNF675, SNX21, LYSMD2, LIG1, UGGT1, FBLIM1,
ZNRF2P1, SDF2L1, CUL2, FAM151B, B4GALT6, UBAP1, SLC34A1, ZNF589, OPHN1, KIAA0319L, NR1H2, CYB5R4, CD68, SKA1, DOK4, SCAP, ZNF226, AARSD1, TCEANC, SMPDL3B, ADAMTS6, PJA1, FBXW9, ARRDC2, HABP4,
DDX23, LINC02694, SELP, NME4, IL12A, UIMC1, UBASH3B, SCAMP1, MYCNOS, KRABD4, LNPK, ABTB1, UBLCP1, CFAP70, TTF1, CCDC191, GLO1, PPIB, FGFR4, LOXL3, DOK1, TMPRSS12, ANKS4B, DMAC2L, SYNE4,
PROS1, ACAP2, SRPRA, MAGED1, KICS2, FBXL22, LENG1, BCAS3, PLOD1, B3GAT3, CDKN3, KIF7, PCDHAC1, LOC100134868, FGF7, ZNF91, PGAP2, CPTP, ARFRP1, THNSL1, ACVR1C, FCHO2, ST20, TXLNA, USP34,
UBXN8, GTF3C3, MFAP1, LOC100288069, ZSWIM7, ZNF717, RHOF, RHPN1-AS1, SWI5, NPRL3, CLN3, LOC100507462, SNORA10, ZSCAN29, FN3KRP, SIRT3, BLMH, CIB2, MCUB, ERO1B, FAM156A, SNRPD1, XAB2, KCTD9, ACBD5,
RFC4, CDCA2, CCDC163, CFAP43, NOL7, C1orf53, ZNF774, MCM3AP, ST3GAL3, BMS1, SSBP2, TOMM40L, AGBL5, ZNF425, MFF, PCSK7, CENPF, SNHG3, FN1, SPMIP4, SDHAP2, SERGEF, CENPC, ZNF391, HDAC6,
ZNF346, ZNF835, HGSNAT, ZNF229, PDGFD, FLACC1, ZNF266, SPECC1, MAPKBP1, SNU13, DUSP8, CNNM4, MIR1248, PPA1, CTSS, BRIX1, FAS, ATG4A, ZNF707, RAD1, MYOM2, RIN3, LOC100129361, POLQ, IFRD1,
GAS2L3, ATP5MK, SRP54, FAM234B, BCO1, MAP3K10, CDK16, MCF2L-AS1, GGT6, H4C4, WFDC2, RFTN2, APEX2, CTBP1-DT, TMEM237, BET1L, CIBAR1, WHAMMP3, ZNF18, CHURC1, ABCD1, IFT88, MYH10, ZNF559, LOC653486,
RABEP2, ZNF677, FABP6, CLCN4, SLC16A6, COX19, TAF4B, ST13, DCBLD1, ZNHIT6, PMPCB, MREG, LGMN, MAP3K7CL, LAMP1, GPS1, CBX2, NEURL2, TSPYL5, SUPV3L1, NELFB, ATP5F1A, SLC30A2, ELMOD1, BRIP1,
LRRK1, PSEN1, SHFL, AKAP13, SLC46A1, AQP11, RBM17, ANKRD9, C3orf38, SNRNP48, ACACA, DDX39A, TYW3, ARHGAP19-SLIT1, ZNF880, AGBL4, HMG20A, CCNE1, ZNF623, SPINDOC, MDFI, NIPSNAP1, AGBL2, SH2B1, CMC4,
NAIF1, EXOC1, ADPRH, LARP1B, CCDC180, ME3, TRIM45, ATF5, RRAGA, CAP2, PABIR3, FBXL18, DPH1, SNORD68, BTN3A2, ZNF529, MED6, KRIT1, COX10, SEMA4F, FBXO30, NKIRAS1, PAQR3, CCDC175, POLA2,
ZSCAN21, MPPED2, ZFP30, LDAH, SMYD2, KIF15, GPR75, ZNF282, IFT172, ARHGAP19, ROPN1L, PLEKHM3, MXRA7, KRABD3, FAM201A, MIR4759, ZNF133, MYL9, ZNF596, GPR137, FAM86FP, ATOSA, C22orf23, HOMER3, LINC00265,
TTC7A, LAMA1, ZGPAT, KLHL8, PIGX, TRAM1L1, BANK1, NUDT15, PSD3, DPP3, ATP5MJ, QPCTL, COIL, LRRC70, CSE1L, SLC66A1, DDX28, CNPY4, SLC52A2, SLC16A5, TELO2, LOC728024, SLC35E4, CEP131, BCL3,
TMEM18, GAPVD1, ZNF468, C5orf24, MTHFS, GCLC, ABCB7, AGPAT5, TMX2-CTNND1, MIR4657, RNFT1, WASHC2C, RPRM, ZFP1, USP51, ZNF804A, IGFBP6, FBXO42, DECR1, FTCDNL1, CCDC112, NIM1K, TAF7, AXL, SIK1,
PRR12, P2RY2, VSIG10, RPS5, LEF1, GALNT4, FLYWCH2, GOLM2, STAT5A, SLC9A6, AMFR, NARF, GCSH, METTL14, NDUFA13, GTF2E1, NOL8, LOC728392, ZNF613, ZNF850, ENOX1, SNX17, TSPAN17, SNORA68, PLAA,
MAP6D1, RHCG, PEX1, ZNF189, ULBP1, SPATA32, ANKRD13A, MGC72080, TRIM24, ARMC10, TMEM50B, KIF13A, SLC39A11, ATG2A, ZNF26, ATAD1, DEDD2, MST1R, COLGALT1, AACS, ENTREP1, HYCC1, PPP1CA, ZNF343, MRPL33,
COMMD4, PRPS1, G0S2, LINC01600, CYFIP1, KDM1A, ITGB3BP, ZNF780B, GLB1, C9orf85, ME1, MON1B, UPF3B, H3P6, PGAM5, PORCN, ZNF169, RAB4B-EGLN2, IER5L, IPO9, GLCE, ZNF350, ALG12, SLC35D4, SHMT2,
UTP20, TFB1M, USP46, CFI, FOXD1, ZNF845, ATP7B, OGFRL1, NUDT19, LRRC8E, ZNF668, PIGK, ZNF155, TNPO1, FASTKD4, N4BP2L1, INTS5, GALNT11, UBAC2, OPRL1, CCDC7, CYSTM1, ZNF431, RAN, SLC16A12,
TRAPPC2L, VSTM4, GEMIN4, ZNF121, SLC36A4, MOGAT1, BCKDHB, SLC5A10, GUF1, NYAP1, CILK1, NKRF, ZNF614, CDK5RAP1, NME3, UAP1, POU3F3, AGTPBP1, RPL23AP53, CDKL2, ANKRD27, AGK, ZNF81, C1S, NCLN,
TMEM256, SEPHS1, LDOC1, ING2, RAD50, RRP1, DIMT1, ENPP4, ZNF594, PIGT, AKAP9, SPTSSA, GPC4, ALG10B, CFAP36, SLC12A8, RHOJ, P2RX6, HEBP2, AKAP10, DCAF4, PPM1G, ZNF670, SNORD18A, SAMD8,
RBAK, CAPN13, SGPL1, CHEK2, MIR661, PFKFB3, C11ORF48, DPAGT1, ALCAM, IGHMBP2, TXLNG, FAXDC2, ZNF649, SLC25A43, CDK1, LRRN4CL, MRPS2, SEC61G, LRRC20, NENF, RUFY2, ST3GAL5, TOPBP1, YJU2, GPX1,
H2BC8, XPO1, TMEM213, HRG, DNAJC30, SDR42E1, CTSF, INPP1, CIMIP6, YWHAH-AS1, MRPL45, MND1, METTL18, CYRIB, BST1, TIMM13, TUSC3, CAPN1, CPAP, SLC35A2, HSPA6, FBXL19-AS1, ZBTB4, FDXACB1, CLYBL,
ATP9B, DNAAF11, CD40, KCTD13, IFI30, TTC28, TUT4, ZNF426, ZFAND4, DGCR6, TTC21B, LPIN1, ARB2A, TM2D1, PCDHB1, GTF2H3, MICAL3, INSIG2, ZBTB16, GBE1, TMEM256-PLSCR3, NCSTN, SEC61B, PEX10, PPP1R9A,
FUCA2, MTERF4, TRAK2, POLA1, MTHFD2L, NDUFA9, PNPT1, VWDE, NME1, DNAJC11, TEAD2, SRCAP, GOPC, LLPH, TMSB4X, TMEM222, ASCC2, LRRC8D, ESPL1, ATG9A, STK11IP, XRCC2, TTI2, EBPL, DNA2,
ZNF610, TMPO, DPY19L4, ZNF396, ZNF660, AP4E1, UBE2Q2P1, MTHFD1L, RANGAP1, SLC9B1, KNL1, SRPK2, COQ8B, SDHB, PNRC2, SNX32, ZNF875, MMGT1, AS3MT, SRGAP3, UQCC3, DHRS4, OGFOD3, ERMARD, SLC1A3,
RTL6, TLR2, TCF7L1, SNX6, SEC14L5, RITA1, SAP30, SCGB1C1, SLC13A2, TRIM9, CHLSN, SGCD, ASB8, WFDC3, ATP6V0E1, LINC00596, H2AC8, KDM5A, CMC1, SLC23A3, MFSD6L, LOC441242, SNORA7B, SUZ12, TSC22D3,
CTU2, PGLS, TMEM67, ORMDL3, GLT8D2, PPP1CB, CIT, KCNT2, DHDDS, COL11A1, SEC61A1, DNAJC17, BST2, DAPK3, SLC7A2, CHM, ZNF445, TIPRL, TBC1D19, TDP1, NECTIN3, TOP2A, PTGER2, PRMT9, SIK2,
UFSP1, MVB12A, FITM2, UTP6, ZYG11B, ESRP2, KNSTRN, NEDD4, CXCL3, MRPS31, SNORA81, PMS2P3, CDK7, BAD, CSTB, APCDD1L, PLEKHH1, WFDC1, CENPU, CFAP299, BRCC3, ZFP28, CHCHD6, CD8A, ARIH1,
ZNF37A, EFCC1, NLRP14, R3HDM4, CCS, MED23, TBC1D2, STARD4, C5orf34, NEK10, SNRPD2, ZNF134, DNAI3, UGGT2, PPP2R5D, UBE2F-SCLY, GPR176, CEBPZ, POM121C, RPS6KA5, NUF2, POLD4, ZNF14, ZNF43, PIGA,
TIMM44, OXLD1, COPA, PLA2G4A, PAGR1, SPAG17, SLC12A6, CORO1A, GNMT, SNORA38, KBTBD4, LSM6, SLC17A3, CEBPA, SNORA61, ESR2, SNRPE, ADISSP, INPP5F, MIR4734, TTK, ARSA, SNORD83A, ZNF551, DUSP12,
TSEN2, FBXO44, ATF2, SCAF4, SMPD4, SMIM24, HLTF, CD99L2, BRME1, RSRP1, CIART, SLC30A7, EBP, ASAH2B, SPATA18, PHF19, TADA2A, CEP19, TJP2, MIGA1, PDE8A, TAF6L, NUDCD2, MTG1, OLFML1,
LOC646762, CERCAM, POMP, FXYD1, GRIPAP1, ZNF500, PIGP, SLC6A9, MAU2, C5orf63, TMEM68, JPX, C11orf71, MIR1225, RNPS1, GPR107, KANK1, GHRLOS, PET100, ZNF813, GGH, YIPF2, NSUN2, ELMOD2, RPL13,
YIPF5, NAA38, TRIM21, HMCES, HSPA2, HNRNPLL, SLC30A6, AKR7A2, TMEM205, GNAZ, CHTF18, XTBD1, DBI, CFL1P1, GSDMD, PDGFRL, MIR3136, ERVMER34-1, PKP2, UBE2F, SCAND1, MYO5B, AGAP3, CDK5RAP2, LOC728613,
THBS3, RIIAD1, PRKAA1, ZNF230, DISC1, SIAE, TIGD7, EIF2B1, AFG1L, IFT56, LOC100287015, ARPIN-AP3S2, CDK2, ZNF10, GMEB2, SLC19A3, LNPEP, RARRES1, ICA1L, IMMP1L, LOC220729, DNPH1, CCNB1, GLIPR1L2, LRR1,
KLHDC9, XPR1, PARL, ECI1, TMEM38A, PDXDC2P-NPIPB14P, REEP6, TERF1, IQCB1, HAVCR1, CTBP1, IL13RA1, CWF19L1, IQGAP2, ZNF740, GJB1, PPIL6, FBF1, GOLPH3L, TTC31, POLR1B, SUPT20H, ZFP3, KIAA1328, DHRS4L1,
IDH3G, NSD2, SEPTIN7P9, RPL39L, SHC2, PRR16, SNORA17A, PHKA2, IGBP1, ZNF23, CENPO, PDXP, FAM220A, SLC19A2, LYRM4, METAP1D, LINC01465, APAF1, TTC14, CDC50B, GMEB1, CCDC28A, CCDC77, ZNF446, SH3PXD2B,
GMIP, PDSS2, TMCO1, CENPP, ZHX1-C8orf76, ANKMY2, TRPC6, LOC100288846, TRAPPC2, NOXA1, CNIH4, LOC285074, GDPD5, GADL1, NSUN5, GORAB, KDM4C, ZNF454, MAOA, AAMDC, MRC2, CEP170B, HELZ2, CLGN, SNORD97,
RMC1, TRIM23, TMCO4, HACE1, CPNE8, MIR4479, REEP2, MYNN, NQO1, ZNF214, TRMT10B, GBA1LP, SAFB2, LOC389705, USP42, CERS5, TXNRD1, TBCB, AP1S2, MTHFSD, YIPF4, HEY2, ZNF300, ENOPH1, CA13,
ALKBH4, MCF2L, LGALS8-AS1, MED16, CALCR, PLBD2, SYPL2, STAT4, DNTTIP1, SOX5, CDS1, SPSB4, TTPA, RAD54L2, ZNF486, DNASE1, DKC1, TMEM101, GGACT, PTGR1, RNASE7, SLC25A14, NHSL1-AS1, SERPINB1, CD59,
RRAGC, LOC100133091, SNRPA, TMEM108, ADCY4, SEMA4C, SCN3B, COA4, RPF2, SKAP1, TULP3, SSR4, CD320, TMEM204, DGCR6L, GFER, CKAP2, FAM86EP, PRC1, RPUSD1, ZKSCAN7, INPP5E, CHIC1, ZNF160, SMIM26,
RBM10, ZNF420, PODNL1, PDCD1LG2, DDIT4L, GAMT, PIAS3, TARS3, ZNF766, CCDC88B, IRAK2, ZFP82, FOXRED1, GSDME, DLG2, LOC100630923, SHISA4, BBS7, PREP, NRG3, PDHA1, CDC40, MTG2, GAA, LOC645434,
MED12, TRIM62, ETFDH, NFU1, GNA12, TRAPPC5, DNAH14, CLTC, ZFP90, GIPC1, IGF1, HENMT1, ZNF85
